Organism: Homo sapiens
Source: Harmonizome dataset HuGE Navigator Gene-Phenotype Associations
Set type: phenotype
Association: gene-phenotype associations by automated GWAS curation
Measurement: genetic association by text-mining

Genes (55):
TLR2, MT-CO1, GLC1B, ADRB3, CDKN2A, ADRA1A, VAV3, NRL, ADRA2A, CAV2, MMP14, ASB10, MT-ATP6, OPA1, NCK2, SLC1A3, MTHFR, CDKN1A, TNF, CDH1, TMEM182, HK2, MT-CYB, MT-ATP8, TBK1,
GSTT1, XPOT, TLR4, ZNF219, OXA1L, MT-CO3, BCL2L2, VAV2, ADRA2C, ADRB2, MT-ND6, NOS3, DAD1, RPGRIP1, CYBA, LOXL1, CDKN2B, GSTM1, IRF9, ELOVL5, TP53, ADRB1, ADRA2B, SALL2, MT-ND2,
SRBD1, CAV1, CYP1B1, ESR2, ADCY4

Gene set: Low Tension Glaucoma
